Disease: mucopolysaccharidosis I
Species: Mus musculus
Database: Rat Genome Database disease ontology annotations
Description: A mucopolysaccharidosis characterized by a deficiency of the lysosomal enzyme alpha-L-iduronidase.
Identifier: DOID:12802
Synonyms: alpha‑L‑iduronidase deficiency; Hurler Scheie Syndrome; IDUA-RELATED CONDITION; iduronidase deficiency disease; Lipochondrodystrophies; Lipochondrodystrophy
Parent terms: is a mucopolysaccharidosis
Child terms with annotated genes: Scheie syndrome (1); mucopolysaccharidosis Ih/s (1); mucopolysaccharidosis Ih (8)
Evidence codes: IAGP association of genotype and phenotype; IMP mutant phenotype; ISO sequence orthology

Genes annotated directly (4):
- Idua (iduronidase, alpha-L): IAGP from MouseDO; IMP PMID:17920451; IMP PMID:19751987; 10 more | treatment, IMP PMID:21667973; ISO PMID:11172140; ISO PMID:12948739; 9 more
- Hgsnat (heparan-alpha-glucosaminide N-acetyltransferase): ISO from ClinVar PMID:17033958
- Glb1 (galactosidase, beta 1): ISO from ClinVar PMID:16314480
- Naglu (alpha-N-acetylglucosaminidase (Sanfilippo disease IIIB)): ISO from ClinVar PMID:28492532

Further genes annotated to more specific terms (6):
- Pitx1 (paired-like homeodomain transcription factor 1)
- Col27a1 (collagen, type XXVII, alpha 1)
- Gnptab (N-acetylglucosamine-1-phosphate transferase, alpha and beta subunits)
- Acan (aggrecan)
- Ids (iduronate 2-sulfatase)
- Trpv4 (transient receptor potential cation channel, subfamily V, member 4)
